GO term: mRNA branch site recognition
Species: Saccharomyces cerevisiae S288C
Database: Gene Ontology annotations
Description: Recognition of the pre-mRNA branch site sequence by components of the assembling spliceosome.
Identifier: GO:0000348
Synonyms: nuclear mRNA branch site recognition
Parent terms: is a protein-RNA complex assembly; part of spliceosomal complex assembly
Aspect: biological process
Evidence codes: IEA electronic annotation; IGI genetic interaction; IMP mutant phenotype

Genes annotated directly (4):
- MUD2 (Mud2p): involved in, IGI with MSL5 PMID:18375978; IMP PMID:9130720
- LSR1 (ncRNA): involved in, IEA
- PRP5 (DEAD-box RNA helicase PRP5): involved in, IMP PMID:8405998
- CDC40 (Cdc40p): involved in, IGI with TAF14 PMID:15133121
